Organism: Homo sapiens
Source: Probes & Drugs

Targets (11):
- HDAC1 (histone deacetylase 1): biochemical pActivity 5.4; cellular pActivity 5.54
- HDAC10 (histone deacetylase 10): cellular pActivity 6.08
- HDAC11 (histone deacetylase 11): biochemical pActivity 4.18
- HDAC2 (histone deacetylase 2): biochemical pActivity 5.21
- HDAC3 (histone deacetylase 3): biochemical pActivity 5.42
- HDAC4 (histone deacetylase 4): cellular pActivity 6.08
- HDAC5 (histone deacetylase 5): biochemical pActivity 7.72
- HDAC6 (histone deacetylase 6): biochemical pActivity 5.24; cellular pActivity 5.58
- HDAC7 (histone deacetylase 7): biochemical pActivity 7.34
- HDAC8 (histone deacetylase 8): biochemical pActivity 5.37
- HDAC9 (histone deacetylase 9): cellular pActivity 6.08

Compound: HDAC4-IN-1
